Organism: Homo sapiens
Source: miEAA, NPInter mature

microRNAs (27):
hsa-miR-205-3p hsa-miR-3129-5p hsa-miR-98-5p hsa-miR-181a-3p hsa-miR-202-3p hsa-miR-30d-3p hsa-miR-625-3p hsa-miR-4262 hsa-miR-181d-5p hsa-miR-335-3p hsa-miR-199b-3p hsa-miR-200a-3p hsa-miR-193b-3p hsa-miR-4500 hsa-miR-144-3p hsa-miR-181c-3p hsa-miR-199a-3p hsa-miR-21-3p hsa-miR-30e-3p hsa-miR-3125 hsa-miR-20a-3p hsa-miR-582-3p hsa-miR-181b-5p hsa-miR-141-3p hsa-miR-4458
hsa-miR-548d-3p hsa-miR-30a-3p

microRNA set: LPGAT1
